Organism: Homo sapiens
Source: Enrichr library DisGeNET
Set type: genes associated with a disease
Resource: https://www.disgenet.org

Genes (9):
- PSEN1 (presenilin 1)
- PRNP (prion protein (Kanno blood group))
- MAOA (monoamine oxidase A)
- FKBP5 (FKBP prolyl isomerase 5)
- NPY (neuropeptide Y)
- APOE (apolipoprotein E)
- SLC6A4 (solute carrier family 6 member 4)
- ITGAL (integrin subunit alpha L)
- ATXN1 (ataxin 1)

Set: clinical depression
